Organism: Dictyostelium discoideum
Source: Gene Ontology annotations
Aspect: biological process
Evidence codes: IBA biological aspect of ancestor

Genes annotated directly (1):
- DDB_G0289985 (hypothetical protein): involved in, IBA

GO term: magnesium ion transport from cytosol to endoplasmic reticulum
The directed movement of magnesium ion from cytosol to endoplasmic reticulum.
Identifier: GO:0160176
Parent terms: is a cytosol to endoplasmic reticulum transport; is a magnesium ion transmembrane transport
